Organism: Homo sapiens
Source: miEAA, miRPathDB GO Biological process mature

microRNAs (36):
hsa-miR-1-3p, hsa-miR-101-3p, hsa-miR-125a-5p, hsa-miR-128-1-5p, hsa-miR-133b, hsa-miR-138-5p, hsa-miR-140-5p, hsa-miR-141-3p, hsa-miR-145-5p, hsa-miR-1471, hsa-miR-181a-5p, hsa-miR-196b-5p, hsa-miR-199a-5p, hsa-miR-200a-3p, hsa-miR-200b-3p, hsa-miR-200c-3p, hsa-miR-205-5p, hsa-miR-206, hsa-miR-21-5p, hsa-miR-218-5p, hsa-miR-22-3p, hsa-miR-221-3p, hsa-miR-27a-3p, hsa-miR-29a-3p, hsa-miR-29b-3p,
hsa-miR-29c-3p, hsa-miR-33b-5p, hsa-miR-34a-5p, hsa-miR-34c-5p, hsa-miR-422a, hsa-miR-429, hsa-miR-452-5p, hsa-miR-495-3p, hsa-miR-574-3p, hsa-miR-96-5p, hsa-miR-98-3p

microRNA set: camera-type eye development
